Organism: Gallus gallus
Source: Gene Ontology annotations
Aspect: biological process
Evidence codes: IBA biological aspect of ancestor; IEA electronic annotation; ISS sequence or structural similarity

Genes annotated directly (7):
- ENPEP (glutamyl aminopeptidase): involved in, IBA; IEA
- PREP (prolyl endopeptidase): involved in, IEA
- ANPEP (alanyl aminopeptidase, membrane): involved in, IBA; IEA
- ACE: involved in, IBA; ISS
- PRCP (prolylcarboxypeptidase): involved in, IEA
- ATP6AP2 (ATPase H+ transporting accessory protein 2): involved in, IEA
- REN (renin): involved in, IBA

GO term: angiotensin maturation
The process leading to the attainment of the full functional capacity of angiotensin by conversion of angiotensinogen into mature angiotensin in the blood.
Identifier: GO:0002003
Parent terms: is a peptide hormone processing; part of regulation of angiotensin levels in blood
